X-linked cleft palate with or without ankyloglossia
Rattus norvegicus, Alliance of Genome Resources disease annotations

A cleft palate that has material basis in mutation in the TBX22 gene on chromosome Xq21.

Identifier: DOID:0060613
Synonyms: CPX; X-linked cleft palate; X-linked cleft palate and ankyloglossia
Parent terms: is a X-linked monogenic disease; is a cleft palate
Evidence codes: IEA electronic annotation

Associated genes (1):
- Tbx22 (T-box transcription factor 22): implicated via orthology, IEA based on TBX22 (Hsa), Tbx22 (Mmu)
